# C5a anaphylatoxin chemotactic receptor binding

Organism: Mus musculus
Source: Gene Ontology annotations
Aspect: molecular function
Evidence codes: ISO sequence orthology

Binding to a C5a anaphylatoxin chemotactic receptor.

Genes annotated directly (1):
- Hc (hemolytic complement): enables, ISO

Further genes annotated to more specific terms (1):
C3

Identifier: GO:0031714
Parent terms: is a G protein-coupled receptor binding
Child terms with annotated genes: C5L2 anaphylatoxin chemotactic receptor binding (1)
